GO term: xylosyl alpha-1,3-xylosyltransferase activity
Species: Xenopus tropicalis
Database: Gene Ontology annotations
Description: Catalyzes the reaction: UDP-alpha-D-xylose + [protein with EGF-like domain]-3-O-(alpha-D-xylosyl-(1->3)-beta-D-glucosyl)-L-serine = UDP + [protein with EGF-like domain]-3-O-(alpha-D-xylosyl-(1->3)-alpha-D-xylosyl-(1->3)-beta-D-glucosyl)-L-serine. The enzyme, found in animals and insects, is involved in the biosynthesis of the alpha-D-xylosyl-(1->3)-alpha-D-xylosyl-(1->3)- beta-D-glucosyl trisaccharide on epidermal growth factor-like (EGF- like) domains.
Identifier: GO:0140560
Parent terms: is a UDP-xylosyltransferase activity
Aspect: molecular function
Evidence codes: IBA biological aspect of ancestor; IEA electronic annotation

Genes annotated directly (1):
- xxylt1 (xyloside xylosyltransferase 1): enables, IEA; IBA
